Organism: Drosophila melanogaster
Source: FlyEnrichr library GO Biological Process 2018
Set type: genes annotated to a Gene Ontology biological process

Genes (9):
- Fign (Fidgetin)
- Dek (Dek)
- CG5543 (uncharacterized protein)
- Rtel1 (Regulator of telomere elongation helicase 1)
- Rev1 (DNA polymerase Rev1)
- spn-A (spindle A)
- Cap-D3 (Chromosome associated protein D3)
- hyd (hyperplastic discs)
- ctrip (circadian trip)

Gene list: regulation of double-strand break repair (GO:2000779)
